Organism: Mus musculus
Source: MSigDB 2026.2.Mm, tumour phenotype ontology

Members (39):
Dnd1, Ar, Rint1, Dclre1a, Nbn, Htatip2, Mcm9, Cdkn1a, Fancf, Ccdc80, Fzr1, Fen1, Cdk5rap2, Atm, Fshr, Cdkn1b, Atad5, Men1, Lats1, Sptbn1, Msh5, Inha, Pcsk6, Helq, Cop1,
Cdkn2c, Sf1, Kitl, Tom1l2, Sav1, Foxo3, Nr0b1, Cul9, Bap1, Ndrg2, Mcm8, Smad4, Trp53, Trim37

Set: MPT_INCREASED_GONAD_TUMOR_INCIDENCE
greater than the expected number of an abnormal rapidly proliferating cells in the testis or ovary, usually in the form of a distinct mass, occurring in a specific population in a given time period
Exact source: MP:0009590
